Organism: Danio rerio
Source: Alliance of Genome Resources disease annotations
Evidence codes: IEA electronic annotation

Associated genes (1):
- mmp21 (matrix metallopeptidase 21): implicated via orthology, IEA based on MMP21 (Hsa)

Disease: visceral heterotaxy 7
A visceral heterotaxy that is characterized by complex congenital heart malformations and/or situs inversus and caused by defects in the normal left-right asymmetric positioning of internal organs and that has material basis in homozygous or compound heterozygous mutation in the MMP21 gene on chromosome 10q26.
Identifier: DOID:0051021
Synonyms: HTX7; Visceral Heterotaxy 7, Autosomal
Parent terms: is a autosomal recessive disease; is a Visceroatrial Heterotaxy, Autosomal Recessive
